# Radial glial cell, Dorsal forebrain

Organism: Mus musculus
Source: CellMarker 2.0
Tissue: Dorsal forebrain
Condition: normal

Marker genes (3):
- Fabp7 (fatty acid binding protein 7, brain): experiment (PMID 33649223)
- Aldoc (aldolase C, fructose-bisphosphate): experiment (PMID 33649223)
- Hes5 (hes family bHLH transcription factor 5): experiment (PMID 33649223)

Cell Ontology: CL:0000681
Papers: Progenitor cell diversity in the developing mouse neocortex. Proceedings of the National Academy of Sciences of the United States of America 2021 (PMID 33649223)
